Organism: Homo sapiens
Source: Harmonizome dataset DisGeNET Gene-Disease Associations
Set type: disease
Association: gene-disease associations curated from genetic association studies
Measurement: genetic association by data aggregation from genome-wide association and other genetic association studies

Genes (23):
- AQP4 (aquaporin 4)
- ABCB6 (ATP binding cassette subfamily B member 6 (LAN blood group))
- SLC26A4 (solute carrier family 26 member 4)
- SLC17A5 (solute carrier family 17 member 5)
- DUSP10 (dual specificity phosphatase 10)
- CTLA4 (cytotoxic T-lymphocyte associated protein 4)
- LDLR (low density lipoprotein receptor)
- PLAAT3 (phospholipase A and acyltransferase 3)
- IL6 (interleukin 6)
- ICAM1 (intercellular adhesion molecule 1)
- NANOS2 (nanos C2HC-type zinc finger 2)
- SARS1 (seryl-tRNA synthetase 1)
- IL13 (interleukin 13)
- SERPINA1 (serpin family A member 1)
- SARS2 (seryl-tRNA synthetase 2, mitochondrial)
- P2RY12 (purinergic receptor P2Y12)
- GCG (glucagon)
- SELP (selectin P)
- NOS2 (nitric oxide synthase 2)
- CXCL10 (C-X-C motif chemokine ligand 10)
- IFIH1 (interferon induced with helicase C domain 1)
- HGF (hepatocyte growth factor)
- MYCN (MYCN proto-oncogene, bHLH transcription factor)

Gene list: Common Cold
An upper respiratory tract disease which involves inflammation of the mucous membranes of the nose, throat, eyes, and eustachian tubes with watery then purulent discharge. This is an acute contagious disease caused by rhinoviruses, human parainfluenza viruses, human respiratory syncytial virus, influenza viruses, adenoviruses, enteroviruses, or metapneumovirus. (Human Disease Ontology, DOID_10459)
Link: https://www.disgenet.org/browser/0/1/0/C0009443
